regulation of cellular response to drug
Homo sapiens, Gene Ontology annotations

Any process that modulates the frequency, rate or extent of cellular response to drug.

Identifier: GO:2001038
Parent terms: is a regulation of cellular process; is a regulation of response to drug
Regulates: regulates cellular response to xenobiotic stimulus
Child terms with annotated genes: negative regulation of cellular response to drug (1); positive regulation of cellular response to drug (1)
Aspect: biological process
Evidence codes: IDA direct assay

Genes annotated directly (1):
- PON3 (paraoxonase 3): involved in, IDA PMID:15772423

Further genes annotated to more specific terms (2):
MIR130B, SUFU
